Organism: Homo sapiens
Source: miEAA, miRWalk GO mature

microRNAs (30):
- hsa-miR-122-5p
- hsa-miR-221-3p
- hsa-miR-615-3p
- hsa-miR-124-3p
- hsa-miR-484
- hsa-miR-16-5p
- hsa-miR-320c
- hsa-miR-96-5p
- hsa-miR-1-3p
- hsa-miR-182-5p
- hsa-miR-130a-3p
- hsa-miR-92a-3p
- hsa-miR-505-3p
- hsa-miR-196a-5p
- hsa-miR-15b-5p
- hsa-let-7b-5p
- hsa-miR-130b-3p
- hsa-miR-19b-3p
- hsa-miR-423-5p
- hsa-miR-1226-3p
- hsa-miR-26a-5p
- hsa-miR-455-3p
- hsa-miR-149-5p
- hsa-miR-24-3p
- hsa-miR-425-5p
- hsa-miR-877-3p
- hsa-miR-17-5p
- hsa-miR-331-3p
- hsa-miR-877-5p
- hsa-miR-26b-5p

microRNA set: GO0033962 cytoplasmic mrna processing body assembly
